microRNA set: actin filament organization (GO:0007015)
Species: Homo sapiens
Database: miEAA, GO Annotations indirect mature

microRNAs (1223):
hsa-miR-656-3p, hsa-miR-5087, hsa-miR-4497, hsa-miR-6872-3p, hsa-miR-6763-5p, hsa-miR-6854-3p, hsa-miR-6734-5p, hsa-miR-186-5p, hsa-miR-6777-3p, hsa-miR-3176, hsa-miR-5703, hsa-miR-491-3p, hsa-miR-4433a-3p, hsa-miR-6799-5p, hsa-miR-5583-5p, hsa-miR-19b-3p, hsa-miR-3665, hsa-miR-3689c, hsa-miR-129-1-3p, hsa-miR-6131, hsa-miR-3121-3p, hsa-miR-96-5p, hsa-miR-939-5p, hsa-miR-544b, hsa-miR-5690,
hsa-miR-5004-5p, hsa-miR-6509-3p, hsa-miR-382-3p, hsa-miR-3609, hsa-miR-642b-3p, hsa-miR-6879-5p, hsa-miR-6838-5p, hsa-miR-548aj-5p, hsa-miR-1293, hsa-miR-6891-5p, hsa-miR-497-5p, hsa-miR-1915-3p, hsa-miR-27a-3p, hsa-miR-7-1-3p, hsa-miR-5585-3p, hsa-miR-4298, hsa-miR-1302, hsa-miR-376a-3p, hsa-miR-4738-3p, hsa-miR-4727-5p, hsa-miR-214-3p, hsa-miR-144-3p, hsa-miR-4475, hsa-miR-1253, hsa-miR-6516-5p,
hsa-miR-6864-5p, hsa-miR-4728-5p, hsa-miR-4434, hsa-miR-590-3p, hsa-miR-597-5p, hsa-miR-761, hsa-miR-5006-3p, hsa-miR-6804-3p, hsa-miR-6083, hsa-miR-373-3p, hsa-miR-4720-3p, hsa-miR-6717-5p, hsa-miR-4761-3p, hsa-miR-103a-2-5p, hsa-miR-633, hsa-miR-6779-3p, hsa-miR-3165, hsa-miR-4526, hsa-miR-3686, hsa-miR-6853-3p, hsa-miR-101-5p, hsa-miR-4290, hsa-miR-6876-5p, hsa-miR-548l, hsa-miR-526b-3p,
hsa-miR-1912-3p, hsa-miR-4674, hsa-miR-517c-3p, hsa-miR-765, hsa-miR-4282, hsa-miR-3622b-5p, hsa-miR-4481, hsa-miR-3660, hsa-miR-372-3p, hsa-miR-548c-3p, hsa-miR-6819-5p, hsa-miR-4687-5p, hsa-miR-4796-3p, hsa-miR-9-5p, hsa-miR-4776-3p, hsa-miR-519d-3p, hsa-miR-891a-3p, hsa-miR-206, hsa-miR-4510, hsa-miR-548j-3p, hsa-miR-8061, hsa-miR-548ah-3p, hsa-miR-6790-3p, hsa-let-7c-5p, hsa-miR-3125,
hsa-miR-25-5p, hsa-miR-657, hsa-miR-6759-3p, hsa-miR-302a-3p, hsa-miR-6771-5p, hsa-miR-525-3p, hsa-miR-4639-5p, hsa-miR-548d-3p, hsa-miR-4640-5p, hsa-miR-4729, hsa-miR-1233-5p, hsa-miR-6817-3p, hsa-miR-433-3p, hsa-miR-6849-3p, hsa-miR-3151-3p, hsa-miR-1226-3p, hsa-miR-3616-3p, hsa-miR-3192-5p, hsa-miR-30c-5p, hsa-miR-195-5p, hsa-miR-1468-3p, hsa-miR-23a-5p, hsa-miR-3173-3p, hsa-miR-3606-5p, hsa-miR-6834-5p,
hsa-miR-7110-3p, hsa-miR-5685, hsa-miR-365b-3p, hsa-miR-3622a-5p, hsa-miR-6808-5p, hsa-miR-2052, hsa-miR-6888-5p, hsa-miR-4421, hsa-miR-586, hsa-miR-6878-3p, hsa-miR-3184-3p, hsa-miR-6788-5p, hsa-miR-1827, hsa-miR-130a-5p, hsa-miR-147a, hsa-miR-141-3p, hsa-miR-652-3p, hsa-miR-4789-3p, hsa-miR-133a-3p, hsa-miR-376b-3p, hsa-miR-4533, hsa-miR-1244, hsa-miR-203a-3p, hsa-miR-608, hsa-miR-484,
hsa-miR-3198, hsa-miR-1273h-5p, hsa-miR-431-5p, hsa-miR-3146, hsa-miR-4451, hsa-miR-6811-3p, hsa-miR-7156-5p, hsa-miR-483-3p, hsa-miR-873-5p, hsa-miR-4645-3p, hsa-miR-377-5p, hsa-miR-6835-3p, hsa-miR-4638-5p, hsa-miR-1307-3p, hsa-miR-6851-3p, hsa-miR-197-3p, hsa-miR-454-5p, hsa-miR-5693, hsa-miR-6738-5p, hsa-miR-3668, hsa-miR-340-5p, hsa-miR-4659b-3p, hsa-miR-615-3p, hsa-miR-3973, hsa-miR-4692,
hsa-miR-1291, hsa-miR-4722-3p, hsa-miR-30e-5p, hsa-miR-6133, hsa-miR-607, hsa-miR-3161, hsa-miR-6134, hsa-miR-6799-3p, hsa-miR-4696, hsa-miR-6728-3p, hsa-miR-324-3p, hsa-miR-3681-3p, hsa-miR-193a-3p, hsa-miR-510-3p, hsa-miR-4496, hsa-miR-17-5p, hsa-miR-6810-3p, hsa-miR-4499, hsa-miR-6752-3p, hsa-miR-6754-5p, hsa-miR-6883-5p, hsa-miR-3202, hsa-miR-2355-3p, hsa-miR-3155b, hsa-miR-4257,
hsa-miR-204-5p, hsa-miR-10a-3p, hsa-miR-935, hsa-miR-125a-3p, hsa-miR-5194, hsa-miR-5195-3p, hsa-miR-6514-3p, hsa-miR-6775-3p, hsa-miR-548ao-5p, hsa-miR-548g-5p, hsa-miR-619-5p, hsa-miR-4478, hsa-miR-5089-5p, hsa-miR-200a-3p, hsa-miR-6848-3p, hsa-miR-23b-3p, hsa-miR-625-5p, hsa-miR-106b-3p, hsa-miR-8085, hsa-miR-4779, hsa-miR-181c-3p, hsa-miR-592, hsa-miR-4775, hsa-miR-4797-5p, hsa-miR-4284,
hsa-miR-1303, hsa-miR-589-3p, hsa-miR-6738-3p, hsa-miR-6736-3p, hsa-miR-375-3p, hsa-miR-218-5p, hsa-miR-6855-5p, hsa-miR-105-5p, hsa-miR-3928-5p, hsa-miR-645, hsa-miR-373-5p, hsa-miR-3934-3p, hsa-miR-4687-3p, hsa-miR-4786-5p, hsa-miR-2115-3p, hsa-miR-1289, hsa-miR-4667-5p, hsa-miR-6778-3p, hsa-miR-562, hsa-miR-6829-3p, hsa-miR-4439, hsa-miR-8070, hsa-miR-4763-3p, hsa-miR-33a-5p, hsa-miR-4258,
hsa-miR-4801, hsa-miR-7108-3p, hsa-miR-211-3p, hsa-miR-363-3p, hsa-miR-542-3p, hsa-miR-299-5p, hsa-miR-5699-3p, hsa-miR-4483, hsa-miR-181b-5p, hsa-miR-196b-5p, hsa-miR-6869-5p, hsa-miR-4536-3p, hsa-miR-125a-5p, hsa-miR-892a, hsa-miR-501-3p, hsa-miR-99a-5p, hsa-miR-3065-3p, hsa-miR-7106-3p, hsa-miR-6715a-3p, hsa-miR-26b-5p, hsa-miR-4769-3p, hsa-miR-122-5p, hsa-miR-873-3p, hsa-miR-5700, hsa-miR-4762-3p,
hsa-miR-1178-5p, hsa-miR-194-3p, hsa-miR-4701-5p, hsa-miR-3613-3p, hsa-miR-5584-5p, hsa-miR-6857-5p, hsa-miR-609, hsa-miR-6737-5p, hsa-miR-1228-3p, hsa-miR-4679, hsa-miR-150-5p, hsa-miR-6765-3p, hsa-miR-203b-3p, hsa-miR-93-5p, hsa-miR-193b-3p, hsa-miR-6503-5p, hsa-miR-130b-3p, hsa-miR-142-5p, hsa-miR-7974, hsa-miR-1276, hsa-miR-4477b, hsa-miR-4676-5p, hsa-miR-4677-5p, hsa-miR-20a-3p, hsa-miR-4786-3p,
hsa-miR-485-5p, hsa-miR-4689, hsa-miR-4448, hsa-miR-548e-5p, hsa-miR-514b-3p, hsa-miR-34b-3p, hsa-miR-6831-3p, hsa-miR-1290, hsa-miR-4309, hsa-miR-1301-3p, hsa-miR-4509, hsa-miR-5582-5p, hsa-miR-4515, hsa-miR-6870-5p, hsa-miR-3148, hsa-miR-505-3p, hsa-miR-5588-3p, hsa-miR-6855-3p, hsa-miR-380-5p, hsa-miR-3666, hsa-miR-1913, hsa-miR-4487, hsa-miR-6780b-3p, hsa-miR-4795-5p, hsa-miR-410-3p,
hsa-miR-3689e, hsa-miR-3915, hsa-miR-942-3p, hsa-miR-3136-5p, hsa-miR-3150a-3p, hsa-miR-424-5p, hsa-miR-153-5p, hsa-miR-4538, hsa-miR-3689a-3p, hsa-miR-4731-3p, hsa-miR-3199, hsa-miR-133b, hsa-miR-504-5p, hsa-miR-4784, hsa-miR-499a-3p, hsa-miR-3914, hsa-miR-887-5p, hsa-miR-943, hsa-miR-6720-5p, hsa-miR-3662, hsa-miR-3616-5p, hsa-miR-520f-3p, hsa-miR-301a-3p, hsa-miR-5692a, hsa-miR-522-3p,
hsa-miR-3925-3p, hsa-miR-646, hsa-miR-4469, hsa-miR-4330, hsa-miR-6883-3p, hsa-miR-6880-5p, hsa-miR-498-5p, hsa-miR-377-3p, hsa-miR-3615, hsa-miR-6780b-5p, hsa-miR-4728-3p, hsa-miR-6862-5p, hsa-miR-6165, hsa-miR-6815-5p, hsa-miR-188-5p, hsa-miR-1226-5p, hsa-miR-4512, hsa-miR-5196-3p, hsa-miR-624-3p, hsa-miR-8089, hsa-miR-4537, hsa-miR-4524a-3p, hsa-miR-146b-3p, hsa-miR-130b-5p, hsa-miR-6812-5p,
hsa-miR-4723-5p, hsa-miR-4423-3p, hsa-miR-3928-3p, hsa-miR-6722-5p, hsa-miR-187-3p, hsa-miR-508-5p, hsa-miR-5195-5p, hsa-miR-138-2-3p, hsa-miR-6727-3p, hsa-miR-3685, hsa-miR-3129-3p, hsa-miR-6840-3p, hsa-miR-15a-3p, hsa-miR-6871-3p, hsa-miR-7151-3p, hsa-miR-2110, hsa-miR-331-3p, hsa-miR-567, hsa-miR-655-3p, hsa-miR-1225-3p, hsa-miR-6072, hsa-miR-4664-5p, hsa-miR-216b-5p, hsa-miR-3929, hsa-miR-3652,
hsa-miR-4529-5p, hsa-miR-519e-5p, hsa-miR-3650, hsa-miR-5680, hsa-miR-6502-3p, hsa-miR-6731-5p, hsa-miR-548o-3p, hsa-miR-644a, hsa-miR-520a-3p, hsa-miR-660-3p, hsa-miR-891b, hsa-miR-339-5p, hsa-miR-4430, hsa-miR-665, hsa-miR-548f-5p, hsa-miR-625-3p, hsa-miR-764, hsa-miR-4293, hsa-miR-7-5p, hsa-miR-491-5p, hsa-miR-3978, hsa-miR-637, hsa-miR-200c-3p, hsa-miR-454-3p, hsa-miR-6882-3p,
hsa-miR-3942-5p, hsa-miR-376a-5p, hsa-miR-224-3p, hsa-miR-4703-3p, hsa-miR-3927-3p, hsa-miR-6882-5p, hsa-miR-23a-3p, hsa-miR-942-5p, hsa-miR-4444, hsa-miR-374c-3p, hsa-miR-1323, hsa-miR-519b-3p, hsa-miR-548n, hsa-miR-216a-5p, hsa-miR-335-3p, hsa-miR-6805-5p, hsa-miR-4485-5p, hsa-miR-3132, hsa-miR-193b-5p, hsa-let-7i-5p, hsa-miR-337-3p, hsa-miR-7107-5p, hsa-miR-4717-3p, hsa-miR-3646, hsa-miR-4252,
hsa-miR-6793-3p, hsa-miR-5572, hsa-miR-19a-3p, hsa-miR-6766-5p, hsa-miR-4999-3p, hsa-miR-889-5p, hsa-miR-140-5p, hsa-miR-142-3p, hsa-miR-148b-3p, hsa-miR-6073, hsa-miR-6838-3p, hsa-miR-139-5p, hsa-miR-7850-5p, hsa-miR-376c-5p, hsa-miR-548ae-3p, hsa-miR-548s, hsa-miR-490-3p, hsa-miR-8063, hsa-miR-4477a, hsa-miR-4446-5p, hsa-miR-4768-5p, hsa-miR-517b-3p, hsa-miR-4500, hsa-miR-2278, hsa-miR-6749-3p,
hsa-miR-6747-5p, hsa-miR-429, hsa-miR-5088-3p, hsa-miR-24-3p, hsa-miR-4273, hsa-miR-4690-3p, hsa-miR-3144-5p, hsa-miR-3689b-5p, hsa-miR-554, hsa-miR-6734-3p, hsa-miR-449c-5p, hsa-miR-155-5p, hsa-miR-19a-5p, hsa-miR-548am-3p, hsa-miR-5580-3p, hsa-miR-6847-3p, hsa-let-7b-5p, hsa-miR-4725-3p, hsa-miR-3190-5p, hsa-miR-1281, hsa-miR-3159, hsa-miR-488-3p, hsa-miR-183-3p, hsa-miR-3194-5p, hsa-miR-3658,
hsa-miR-24-1-5p, hsa-miR-4719, hsa-miR-5089-3p, hsa-miR-595, hsa-miR-222-3p, hsa-miR-141-5p, hsa-miR-499a-5p, hsa-miR-6895-3p, hsa-miR-28-5p, hsa-miR-6735-5p, hsa-miR-6790-5p, hsa-miR-8071, hsa-miR-5692c, hsa-miR-6513-3p, hsa-miR-4756-5p, hsa-miR-224-5p, hsa-miR-6761-3p, hsa-miR-181a-5p, hsa-miR-184, hsa-miR-6878-5p, hsa-miR-4693-5p, hsa-miR-5589-3p, hsa-miR-4652-5p, hsa-miR-1245b-3p, hsa-miR-6769a-3p,
hsa-let-7a-5p, hsa-miR-4757-5p, hsa-miR-3622b-3p, hsa-miR-519d-5p, hsa-miR-503-5p, hsa-miR-6785-5p, hsa-miR-365a-5p, hsa-miR-1321, hsa-miR-3934-5p, hsa-miR-653-3p, hsa-miR-493-5p, hsa-miR-1976, hsa-miR-6850-3p, hsa-miR-580-5p, hsa-miR-583, hsa-miR-520c-3p, hsa-miR-499b-3p, hsa-miR-6069, hsa-miR-1277-5p, hsa-miR-6845-3p, hsa-miR-921, hsa-miR-4437, hsa-miR-1207-3p, hsa-miR-576-5p, hsa-miR-4744,
hsa-miR-3189-3p, hsa-miR-31-5p, hsa-miR-7845-5p, hsa-miR-6827-3p, hsa-miR-4517, hsa-miR-626, hsa-miR-4717-5p, hsa-miR-7160-5p, hsa-miR-6836-3p, hsa-miR-136-5p, hsa-miR-29b-1-5p, hsa-miR-577, hsa-miR-618, hsa-miR-3154, hsa-miR-6867-3p, hsa-miR-6732-5p, hsa-miR-4422, hsa-miR-361-5p, hsa-miR-3191-3p, hsa-miR-190a-3p, hsa-miR-6794-3p, hsa-miR-4311, hsa-miR-3119, hsa-miR-6873-3p, hsa-miR-4726-5p,
hsa-miR-545-3p, hsa-miR-1207-5p, hsa-miR-7843-3p, hsa-miR-5004-3p, hsa-miR-205-5p, hsa-miR-30c-2-3p, hsa-miR-4450, hsa-miR-1224-3p, hsa-miR-19b-2-5p, hsa-miR-653-5p, hsa-miR-495-3p, hsa-miR-8056, hsa-miR-5695, hsa-miR-6890-3p, hsa-miR-4691-5p, hsa-miR-135a-5p, hsa-miR-6858-5p, hsa-miR-300, hsa-miR-658, hsa-miR-7847-3p, hsa-miR-346, hsa-miR-708-5p, hsa-miR-2909, hsa-miR-642a-5p, hsa-miR-640,
hsa-miR-876-3p, hsa-miR-3192-3p, hsa-miR-30d-5p, hsa-miR-6755-5p, hsa-miR-3122, hsa-miR-7155-5p, hsa-miR-500a-5p, hsa-miR-6787-3p, hsa-miR-6506-5p, hsa-miR-4787-5p, hsa-miR-3688-3p, hsa-miR-3936, hsa-miR-6513-5p, hsa-miR-363-5p, hsa-miR-6779-5p, hsa-miR-4747-5p, hsa-miR-1914-5p, hsa-miR-145-3p, hsa-miR-6745, hsa-miR-196a-5p, hsa-miR-3924, hsa-miR-3663-5p, hsa-miR-668-5p, hsa-miR-3180-3p, hsa-miR-489-3p,
hsa-miR-21-3p, hsa-miR-4721, hsa-miR-514a-3p, hsa-miR-616-5p, hsa-miR-1266-5p, hsa-miR-6130, hsa-miR-212-5p, hsa-miR-4255, hsa-miR-4267, hsa-miR-5088-5p, hsa-miR-500a-3p, hsa-miR-6077, hsa-miR-3614-3p, hsa-miR-1227-3p, hsa-miR-4436b-3p, hsa-miR-219b-3p, hsa-miR-7106-5p, hsa-miR-4279, hsa-miR-524-3p, hsa-miR-4662a-5p, hsa-miR-4661-5p, hsa-miR-940, hsa-miR-744-5p, hsa-miR-194-5p, hsa-miR-6778-5p,
hsa-miR-3160-3p, hsa-miR-3135b, hsa-miR-552-3p, hsa-miR-146a-5p, hsa-miR-676-5p, hsa-miR-5010-3p, hsa-miR-519a-3p, hsa-miR-4458, hsa-miR-5589-5p, hsa-miR-5001-3p, hsa-miR-6804-5p, hsa-miR-9-3p, hsa-miR-548ap-3p, hsa-miR-1298-5p, hsa-miR-550a-3p, hsa-miR-651-5p, hsa-miR-3926, hsa-miR-517-5p, hsa-miR-3167, hsa-miR-6744-3p, hsa-miR-3191-5p, hsa-miR-6859-5p, hsa-miR-4760-3p, hsa-miR-4287, hsa-miR-512-3p,
hsa-miR-3152-3p, hsa-miR-19b-1-5p, hsa-miR-548ac, hsa-miR-3667-3p, hsa-miR-532-3p, hsa-miR-4698, hsa-miR-4635, hsa-miR-15a-5p, hsa-miR-5011-5p, hsa-let-7c-3p, hsa-miR-20a-5p, hsa-miR-6818-3p, hsa-miR-6865-5p, hsa-miR-6753-3p, hsa-miR-5704, hsa-miR-10b-5p, hsa-miR-627-3p, hsa-miR-6817-5p, hsa-miR-3182, hsa-miR-6866-3p, hsa-miR-6127, hsa-miR-29b-3p, hsa-miR-4745-5p, hsa-miR-6833-3p, hsa-miR-6828-3p,
hsa-miR-4760-5p, hsa-miR-766-3p, hsa-miR-16-1-3p, hsa-miR-25-3p, hsa-miR-4432, hsa-miR-9500, hsa-miR-4755-5p, hsa-miR-4524b-5p, hsa-miR-551b-5p, hsa-miR-6873-5p, hsa-miR-297, hsa-miR-5688, hsa-miR-32-5p, hsa-miR-6852-5p, hsa-miR-671-5p, hsa-miR-30c-1-3p, hsa-miR-4530, hsa-miR-1295b-5p, hsa-miR-4314, hsa-miR-95-5p, hsa-miR-6797-5p, hsa-miR-5193, hsa-miR-493-3p, hsa-miR-513a-5p, hsa-miR-8052,
hsa-miR-1910-3p, hsa-miR-1262, hsa-miR-6742-3p, hsa-miR-369-3p, hsa-miR-4294, hsa-miR-423-5p, hsa-miR-4752, hsa-miR-4513, hsa-miR-664a-3p, hsa-miR-205-3p, hsa-miR-6720-3p, hsa-miR-330-3p, hsa-miR-92a-3p, hsa-miR-568, hsa-miR-6739-3p, hsa-miR-5003-3p, hsa-miR-3163, hsa-miR-6086, hsa-miR-7160-3p, hsa-miR-6876-3p, hsa-miR-6857-3p, hsa-miR-651-3p, hsa-miR-450a-1-3p, hsa-miR-3184-5p, hsa-miR-129-5p,
hsa-miR-3186-5p, hsa-miR-548az-5p, hsa-miR-548t-5p, hsa-let-7e-5p, hsa-miR-378a-5p, hsa-miR-139-3p, hsa-miR-1972, hsa-miR-6515-3p, hsa-miR-4668-5p, hsa-miR-425-3p, hsa-miR-1260b, hsa-miR-4753-3p, hsa-miR-939-3p, hsa-miR-3185, hsa-miR-6875-5p, hsa-miR-3911, hsa-miR-100-3p, hsa-miR-6504-3p, hsa-miR-1249-5p, hsa-miR-335-5p, hsa-miR-520g-3p, hsa-miR-548ah-5p, hsa-miR-1537-5p, hsa-miR-149-5p, hsa-miR-7843-5p,
hsa-miR-767-5p, hsa-miR-4468, hsa-miR-6756-3p, hsa-miR-3134, hsa-miR-3174, hsa-miR-1306-5p, hsa-miR-888-5p, hsa-miR-449b-3p, hsa-miR-92a-2-5p, hsa-miR-6752-5p, hsa-miR-6751-3p, hsa-miR-18a-3p, hsa-miR-324-5p, hsa-miR-6884-5p, hsa-miR-505-5p, hsa-miR-4476, hsa-miR-4648, hsa-miR-223-5p, hsa-miR-5007-5p, hsa-miR-513c-3p, hsa-miR-4524a-5p, hsa-miR-7110-5p, hsa-miR-6796-3p, hsa-miR-548aa, hsa-miR-4260,
hsa-miR-3941, hsa-miR-7158-3p, hsa-miR-101-3p, hsa-miR-4514, hsa-miR-4715-3p, hsa-miR-520e-3p, hsa-miR-1252-3p, hsa-miR-1298-3p, hsa-miR-6867-5p, hsa-miR-4768-3p, hsa-miR-520b-3p, hsa-miR-221-3p, hsa-miR-4253, hsa-miR-502-3p, hsa-miR-561-3p, hsa-miR-6760-5p, hsa-miR-33a-3p, hsa-miR-4684-3p, hsa-miR-103b, hsa-miR-3196, hsa-miR-8064, hsa-miR-6801-5p, hsa-miR-520d-3p, hsa-miR-4455, hsa-miR-296-3p,
hsa-miR-2276-3p, hsa-miR-202-5p, hsa-miR-4516, hsa-miR-4306, hsa-miR-6832-5p, hsa-miR-6791-3p, hsa-miR-328-3p, hsa-miR-6837-5p, hsa-miR-4736, hsa-miR-548aj-3p, hsa-miR-181a-2-3p, hsa-miR-506-5p, hsa-miR-208b-3p, hsa-miR-4531, hsa-miR-6783-3p, hsa-miR-509-3p, hsa-miR-122b-3p, hsa-miR-518a-5p, hsa-miR-3692-5p, hsa-miR-383-3p, hsa-miR-4703-5p, hsa-miR-649, hsa-miR-6764-5p, hsa-miR-374a-3p, hsa-miR-519c-3p,
hsa-miR-423-3p, hsa-miR-642a-3p, hsa-miR-585-5p, hsa-miR-3187-3p, hsa-miR-5581-5p, hsa-miR-6079, hsa-miR-4685-5p, hsa-miR-7-2-3p, hsa-miR-145-5p, hsa-miR-6074, hsa-miR-6851-5p, hsa-miR-3913-5p, hsa-miR-1251-5p, hsa-miR-16-5p, hsa-miR-4731-5p, hsa-miR-6893-5p, hsa-let-7g-5p, hsa-miR-204-3p, hsa-miR-4700-5p, hsa-miR-5701, hsa-miR-6716-5p, hsa-miR-210-5p, hsa-miR-6729-3p, hsa-miR-3614-5p, hsa-miR-450a-2-3p,
hsa-miR-326, hsa-miR-3679-5p, hsa-miR-5590-3p, hsa-miR-3675-3p, hsa-miR-320a-3p, hsa-miR-151b, hsa-miR-4646-5p, hsa-miR-216a-3p, hsa-miR-7111-5p, hsa-miR-570-3p, hsa-miR-122-3p, hsa-miR-6719-3p, hsa-miR-5585-5p, hsa-miR-578, hsa-miR-6081, hsa-miR-6835-5p, hsa-miR-3145-5p, hsa-miR-548aw, hsa-miR-181c-5p, hsa-miR-6826-5p, hsa-miR-6875-3p, hsa-miR-199a-5p, hsa-miR-6772-5p, hsa-miR-6762-3p, hsa-miR-6831-5p,
hsa-miR-3619-5p, hsa-miR-4733-5p, hsa-miR-3200-3p, hsa-miR-98-5p, hsa-miR-3150b-3p, hsa-miR-2115-5p, hsa-miR-6809-3p, hsa-miR-5590-5p, hsa-miR-20b-3p, hsa-miR-4716-5p, hsa-miR-93-3p, hsa-miR-6071, hsa-miR-151a-5p, hsa-miR-214-5p, hsa-miR-605-5p, hsa-miR-4435, hsa-miR-301b-3p, hsa-miR-3689d, hsa-miR-374b-5p, hsa-miR-23c, hsa-miR-3622a-3p, hsa-miR-329-3p, hsa-miR-8076, hsa-miR-4446-3p, hsa-miR-4649-3p,
hsa-miR-4701-3p, hsa-miR-8082, hsa-miR-143-3p, hsa-miR-6756-5p, hsa-miR-588, hsa-miR-23b-5p, hsa-miR-1305, hsa-miR-4436b-5p, hsa-miR-130a-3p, hsa-miR-1264, hsa-miR-215-5p, hsa-miR-650, hsa-miR-3170, hsa-miR-4739, hsa-miR-574-3p, hsa-miR-6782-5p, hsa-let-7f-5p, hsa-miR-563, hsa-miR-3649, hsa-miR-4722-5p, hsa-miR-371b-5p, hsa-miR-4518, hsa-miR-4766-5p, hsa-miR-124-3p, hsa-miR-6884-3p,
hsa-miR-3691-5p, hsa-miR-548aq-3p, hsa-miR-301a-5p, hsa-miR-5698, hsa-miR-548x-5p, hsa-miR-365a-3p, hsa-miR-4789-5p, hsa-miR-582-3p, hsa-miR-107, hsa-miR-3689a-5p, hsa-miR-92b-3p, hsa-miR-6813-3p, hsa-miR-181d-5p, hsa-miR-22-3p, hsa-miR-1343-5p, hsa-miR-30a-5p, hsa-miR-3605-5p, hsa-miR-8053, hsa-miR-5682, hsa-miR-3188, hsa-miR-302d-3p, hsa-miR-548bb-3p, hsa-miR-676-3p, hsa-miR-340-3p, hsa-miR-6816-5p,
hsa-miR-1229-3p, hsa-miR-3173-5p, hsa-miR-511-3p, hsa-miR-7977, hsa-miR-489-5p, hsa-miR-517a-3p, hsa-miR-7515, hsa-miR-208a-3p, hsa-miR-4667-3p, hsa-miR-6124, hsa-miR-140-3p, hsa-miR-138-1-3p, hsa-miR-593-3p, hsa-miR-5191, hsa-miR-6842-5p, hsa-miR-1179, hsa-miR-367-3p, hsa-miR-6748-3p, hsa-miR-6847-5p, hsa-miR-200b-5p, hsa-miR-6500-3p, hsa-miR-4632-5p, hsa-miR-4726-3p, hsa-miR-1199-5p, hsa-miR-6841-5p,
hsa-miR-924, hsa-miR-766-5p, hsa-miR-636, hsa-miR-520h, hsa-miR-6895-5p, hsa-miR-548z, hsa-miR-302b-3p, hsa-miR-1287-5p, hsa-miR-548t-3p, hsa-miR-4659b-5p, hsa-miR-34a-5p, hsa-miR-6806-3p, hsa-miR-128-3p, hsa-miR-7107-3p, hsa-miR-6792-3p, hsa-miR-6802-5p, hsa-miR-6794-5p, hsa-miR-338-5p, hsa-miR-3689b-3p, hsa-miR-329-5p, hsa-miR-6129, hsa-miR-34b-5p, hsa-miR-24-2-5p, hsa-miR-4685-3p, hsa-miR-103a-3p,
hsa-miR-6780a-5p, hsa-miR-20b-5p, hsa-miR-4659a-3p, hsa-miR-1234-3p, hsa-miR-4790-3p, hsa-miR-1248, hsa-miR-6843-3p, hsa-miR-374a-5p, hsa-miR-4428, hsa-miR-6821-3p, hsa-miR-6812-3p, hsa-miR-301b-5p, hsa-miR-1296-5p, hsa-miR-3975, hsa-miR-6736-5p, hsa-miR-135b-5p, hsa-miR-197-5p, hsa-miR-4781-3p, hsa-miR-6801-3p, hsa-miR-1914-3p, hsa-miR-365b-5p, hsa-miR-29b-2-5p, hsa-miR-381-3p, hsa-miR-3124-3p, hsa-miR-6741-3p,
hsa-miR-129-2-3p, hsa-miR-7114-5p, hsa-miR-338-3p, hsa-miR-494-3p, hsa-miR-6810-5p, hsa-miR-4443, hsa-miR-544a, hsa-miR-587, hsa-miR-4695-5p, hsa-miR-4755-3p, hsa-miR-200b-3p, hsa-miR-106a-5p, hsa-miR-575, hsa-miR-4453, hsa-miR-7162-3p, hsa-miR-4772-3p, hsa-miR-5196-5p, hsa-miR-362-3p, hsa-miR-455-3p, hsa-miR-613, hsa-miR-323a-5p, hsa-miR-4691-3p, hsa-miR-877-3p, hsa-miR-6891-3p, hsa-miR-6798-5p,
hsa-miR-6825-5p, hsa-miR-4639-3p, hsa-miR-3175, hsa-miR-6730-3p, hsa-miR-6861-5p, hsa-miR-2392, hsa-miR-6825-3p, hsa-miR-4438, hsa-miR-1206, hsa-miR-1343-3p, hsa-miR-1-3p, hsa-miR-5571-5p, hsa-miR-29c-3p, hsa-miR-603, hsa-miR-155-3p, hsa-miR-4659a-5p, hsa-miR-149-3p, hsa-miR-1245a, hsa-miR-6770-5p, hsa-miR-6511a-5p, hsa-miR-574-5p, hsa-miR-374c-5p, hsa-miR-6774-5p, hsa-miR-4707-3p, hsa-miR-186-3p,
hsa-miR-2467-3p, hsa-miR-3916, hsa-miR-34c-3p, hsa-miR-2114-5p, hsa-miR-558, hsa-miR-3149, hsa-miR-6881-3p, hsa-miR-527, hsa-miR-146b-5p, hsa-miR-8087, hsa-miR-7852-3p, hsa-miR-515-5p, hsa-miR-3179, hsa-miR-15b-5p, hsa-miR-2116-3p, hsa-miR-6746-5p, hsa-miR-376b-5p, hsa-miR-6868-3p, hsa-miR-6510-5p, hsa-miR-6512-3p, hsa-miR-3180, hsa-miR-4694-3p, hsa-miR-4724-5p, hsa-miR-1-5p, hsa-miR-6742-5p,
hsa-miR-29a-3p, hsa-miR-3692-3p, hsa-miR-548g-3p, hsa-miR-200c-5p, hsa-miR-10a-5p, hsa-miR-5587-5p, hsa-miR-127-5p, hsa-miR-4716-3p, hsa-miR-302c-3p, hsa-miR-4271, hsa-miR-371b-3p, hsa-miR-1470, hsa-miR-302e, hsa-miR-4534, hsa-miR-4802-3p, hsa-miR-3612, hsa-miR-4441, hsa-miR-3155a, hsa-miR-200a-5p, hsa-miR-4675, hsa-miR-30b-3p, hsa-miR-30b-5p, hsa-miR-1185-5p, hsa-miR-573, hsa-miR-4307,
hsa-miR-4295, hsa-miR-8485, hsa-miR-1224-5p, hsa-miR-4773, hsa-miR-5681a, hsa-miR-146a-3p, hsa-miR-661, hsa-miR-21-5p, hsa-miR-421, hsa-miR-27b-3p, hsa-miR-6829-5p, hsa-miR-582-5p, hsa-miR-192-5p, hsa-miR-629-3p, hsa-miR-6807-5p, hsa-miR-5702, hsa-miR-8058, hsa-miR-1250-3p, hsa-miR-877-5p, hsa-miR-548h-3p, hsa-miR-6858-3p, hsa-miR-4297, hsa-miR-137-3p, hsa-miR-513a-3p, hsa-miR-1237-3p,
hsa-miR-6758-3p, hsa-miR-760, hsa-miR-4684-5p, hsa-miR-2355-5p, hsa-miR-548ax, hsa-miR-4651, hsa-miR-4644, hsa-miR-6747-3p, hsa-miR-2682-5p, hsa-miR-106b-5p, hsa-miR-1304-3p, hsa-miR-4318, hsa-miR-4710, hsa-miR-7150, hsa-miR-876-5p, hsa-miR-6499-3p, hsa-miR-635, hsa-miR-3065-5p, hsa-miR-5009-5p, hsa-miR-6776-5p, hsa-miR-384, hsa-miR-4751, hsa-miR-8079, hsa-miR-185-5p, hsa-miR-622,
hsa-miR-7853-5p, hsa-miR-4793-5p, hsa-miR-5692b, hsa-let-7d-5p, hsa-miR-6828-5p, hsa-miR-6771-3p, hsa-miR-6768-5p, hsa-miR-885-5p, hsa-miR-4680-5p, hsa-miR-6715b-3p, hsa-miR-3689f, hsa-miR-383-5p, hsa-miR-4270, hsa-miR-1295b-3p, hsa-miR-3126-5p, hsa-miR-342-5p, hsa-miR-125b-5p, hsa-miR-4527, hsa-miR-548x-3p, hsa-miR-3157-5p, hsa-miR-4713-5p, hsa-miR-3606-3p, hsa-miR-6730-5p
